# MP_AGNATHIA

Organism: Mus musculus
Source: MSigDB 2026.2.Mm, Mammalian Phenotype Ontology

congenital, complete or partial, absence of one or both jaws; total absence of the maxilla and/or mandible is extremely rare in mammals; when agnathia occurs, it may be combined with cyclopia or synotia

Members (27):
Ctnnb1, Lpar4, Tfap2a, Nosip, Gldc, Gpc3, Flvcr1, Apc, Crkl, Nubp2, Ndst1, Hat1, Zic5, Psph, Dkk1, Gjb2, Hhat, Chrd, Pgap1, Smad2, Foxh1, Ctnnbip1, Eya1, Mks1, Pcsk6,
Twsg1, Otx2

Exact source: MP:0030268
